Organism: Mus musculus
Source: Mouse Genome Informatics, Mammalian Phenotype annotations of single-gene genotypes

Genes whose perturbation gives this phenotype (1):
- Il2rg (interleukin 2 receptor, gamma chain): Il2rg<tm1Sug>/Il2rg<tm1Sug> PMID:12069389

Further genes annotated to more specific terms (15):
- Adm (adrenomedullin)
- Calcrl (calcitonin receptor-like)
- Cbs (cystathionine beta-synthase)
- Comt (catechol-O-methyltransferase)
- Fbn1 (fibrillin 1)
- Gab3 (growth factor receptor bound protein 2-associated protein 3)
- Hcst (hematopoietic cell signal transducer)
- Ifng (interferon gamma)
- Ifngr1 (interferon gamma receptor 1)
- Il11ra1 (interleukin 11 receptor subunit alpha 1)
- Il15 (interleukin 15)
- Itgb7 (integrin beta 7)
- Lif (leukemia inhibitory factor)
- Prl7d1 (prolactin family 7, subfamily d, member 1)
- Tyrobp (TYRO protein tyrosine kinase binding protein)

Phenotype: abnormal placenta metrial gland morphology
any structural anomaly in the group of granular epithelial cells in the uterine muscle beneath the placenta that develops during pregnancy in rodents and some other species, but not in primates
Identifier: MP:0010776
Synonyms: abnormal granulated metrial gland; abnormal placental metrial gland
Parent terms: is a abnormal maternal decidual layer morphology; is a abnormal female reproductive gland morphology
Child terms with annotated genes: abnormal uterine NK cell morphology (16)
